# Loss of appetite (finding)

Organism: Homo sapiens
Source: Enrichr library DisGeNET
Set type: genes associated with a disease
Resource: https://www.disgenet.org

Genes (26):
- TP53 (tumor protein p53)
- ABL1 (ABL proto-oncogene 1, non-receptor tyrosine kinase)
- RHBDF2 (rhomboid 5 homolog 2)
- SLC39A4 (solute carrier family 39 member 4)
- TYMP (thymidine phosphorylase)
- PALB2 (partner and localizer of BRCA2)
- TGFB1 (transforming growth factor beta 1)
- KRAS (KRas proto-oncogene, GTPase)
- KRT10 (keratin 10)
- RUNX1 (RUNX family transcription factor 1)
- POLG (DNA polymerase gamma, catalytic subunit)
- SLC2A2 (solute carrier family 2 member 2)
- SMAD4 (SMAD family member 4)
- BRCA1 (BRCA1 DNA repair associated)
- ATRX (ATRX chromatin remodeler)
- BCR (BCR activator of RhoGEF and GTPase)
- BRCA2 (BRCA2 DNA repair associated)
- KRT1 (keratin 1)
- PALLD (palladin, cytoskeletal associated protein)
- SLC25A26 (solute carrier family 25 member 26)
- PIK3R1 (phosphoinositide-3-kinase regulatory subunit 1)
- DAXX (death domain associated protein)
- RRM2B (ribonucleotide reductase regulatory TP53 inducible subunit M2B)
- PCCA (propionyl-CoA carboxylase subunit alpha)
- PCCB (propionyl-CoA carboxylase subunit beta)
- CDKN2A (cyclin dependent kinase inhibitor 2A)
